# glutathione transferase activity

Organism: Canis lupus familiaris
Source: Gene Ontology annotations
Aspect: molecular function
Evidence codes: IBA biological aspect of ancestor; IEA electronic annotation; ISS sequence or structural similarity

Catalysis of the reaction: RX + glutathione = an S-substituted glutathione + a halide anion + H+.

Genes annotated directly (1):
- PTGES (prostaglandin E synthase): enables, IEA; ISS

Genes annotated directly: enables, IEA (6):
- ALOX5AP (arachidonate 5-lipoxygenase activating protein)
- GSTM3 (glutathione S-transferase mu 3)
- GSTO1 (glutathione S-transferase omega 1)
- HPGDS (hematopoietic prostaglandin D synthase)
- LOC100856518 (glutathione S-transferase theta-3-like)
- LOC474938 (glutathione S-transferase A2)

Genes annotated directly: enables, IEA; IBA (20):
GSTO2, A0A8I3PL19, LOC481841, LANCL1, GSTP1, GSTA4, LOC479912, A0A8I3NZE4, A0A8I3PNA7, A0A8I3NZF8, A0A8I3MNN2, GSTZ1, LOC119867218, LOC610304, LOC476006, GSTK1, MGST2, MGST1, A0A8I3P4K2, A0A8I3NVY6

Genes annotated directly: enables, IBA; IEA (4):
A0A8I3MQV8, A0A8I3S4W3, LTC4S, MGST3

Identifier: GO:0004364
Synonyms: glutathione conjugation reaction
Parent terms: is a transferase activity, transferring alkyl or aryl (other than methyl) groups
